Endothelial cell, Endometrium, Endometrial Cancer
Homo sapiens, CellMarker 2.0

Cell Ontology: CL:0000115
Papers: Single-cell transcriptomic analysis of endometriosis provides insights into fibroblast fates and immune cell heterogeneity. Cell & bioscience 2021 (PMID 34233737)
Tissue: Endometrium
Condition: Endometrial Cancer

Marker genes (4):
- AQP1 (aquaporin 1 (Colton blood group)): experiment (PMID 34233737)
- CDH5 (cadherin 5): experiment (PMID 34233737)
- MYCT1 (MYC target 1): experiment (PMID 34233737)
- PECAM1 (platelet and endothelial cell adhesion molecule 1): experiment (PMID 34233737)
